regulation of ARF protein signal transduction
Mus musculus, Gene Ontology annotations

Any process that modulates the frequency, rate or extent of ARF protein signal transduction.

Identifier: GO:0032012
Parent terms: is a regulation of small GTPase mediated signal transduction
Regulates: regulates ARF protein signal transduction
Child terms with annotated genes: negative regulation of ARF protein signal transduction (1); positive regulation of ARF protein signal transduction (2)
Aspect: biological process
Evidence codes: IBA biological aspect of ancestor; IEA electronic annotation; ISO sequence orthology

Genes annotated directly (7):
- Git1 (GIT ArfGAP 1): involved in, IEA; IBA
- Grin2a (glutamate receptor, ionotropic, NMDA2A (epsilon 1)): involved in, ISO
- Iqsec2 (IQ motif and Sec7 domain 2): involved in, IEA; ISO
- Arfgap1 (ARF GTPase activating protein 1): involved in, IBA
- Git2 (GIT ArfGAP 2): involved in, IEA; IBA
- Iqsec1 (IQ motif and Sec7 domain 1): involved in, IEA; ISO
- Grin2b (glutamate receptor, ionotropic, NMDA2B (epsilon 2)): involved in, ISO

Genes annotated directly: involved in, IEA (14):
Arfgef1, Arfgef2, Arfgef3, Cyth1, Cyth2, Cyth3, Cyth4, Fbxo8, Gbf1, Iqsec3, Psd, Psd2, Psd3, Psd4

Further genes annotated to more specific terms (2):
Map4k4, Mapre2
